Organism: Homo sapiens
Source: Enrichr
Each entry lists genes associated with a disease.

BCKDHB, BCKDHA, DBT (Maple syrup urine disease)
NDST3, GFUS, GCNT2, GCNT4, SNORA44, FBXO31, FBXO21 (Mast cell neoplasm)
TMEM216, B9D2, RPGRIP1L, CC2D2A, CEP290, B9D1, MKS1 (Meckel syndrome)
TEF, NACC2, PATE1, TRU-TCA1, FBXO6, NKX2-6, DNM1 (Mediastinitis)
ABR, FOXR2, BARHL1, KCTD11, SUFU, OTX2 (Medulloblastoma)
RPLP1, SYP, ENO2, APBA3, ZNF654 (Melanotic neuroectodermal tumor)
TSLP, HAGH, OTOG, S100B, SNORA22 (Membranoproliferative glomerulonephritis)
PLA2G1B, CDC42BPG, THSD7A, PLA2R1, HLA-DQA2, HLA-DQA1 (Membranous glomerulonephritis)
NRAS, SMO, TRAF7, GNAQ, AKT1, NF2 (Meningioma)
HSF4, NF1, ALX3, MNX1, DRC5 (Meningocele)
ANO1, SS18, MLANA, NUTM2B, NAB2, MYOG, FGF23 (Mesenchymal cell neoplasm)
ARSA, ARSB, PSAP, SUMF1 (Metachromatic leukodystrophy)
WT1, KANK1, PRCC, NCAM1, B3GAT1, TFE3, KRT7, PAX2 (Metanephric adenoma)
SDHAF1, SDHAF2, SDHD, SDHB, G3V173 (Mitochondrial complex II deficiency)
PHOX2A, CCT3, FOXC2, SOX14, FOXL2 (Mobius syndrome)
FLG, CD4, DOCK8, CCR8, ADSS2, CARMIL2 (Molluscum contagiosum)
MAG, NSD2, LOC100130480, MAFB, SAMSN1 (Monoclonal gammopathy of uncertain significance)
MYCN, NDRG4, SEC16A, DCAF8, HK1, NDRG2 (Motor peripheral neuropathy)
BCL2L10, CD8A, CA6, SPP1, C4A, ST3GAL4 (Mouth disease)
GAMT, SMUG1, PINK1, ATP13A2, LRRK2, ATP2B3, HTR1A (Movement disease)
RNF213, GUCY1A1, DYNC2H1, ZXDC, NF1, LOC643669 (Moyamoya disease)
GABRA3, EIF2B3, FMR1, IDS, AFF2 (Mucopolysaccharidosis II)
HSA-MIR-500A-5P, HSA-MIR-501-5P, ARHGEF17, HSA-MIR-501-3P, HSA-MIR-502-3P (Mucosal melanoma)
HMGCL, RPE, SMOC1, SLC25A20, SLC25A13 (Multiple carboxylase deficiency)
USP4, CYP2D6, PON2, LCMT2, TAC1 (Multiple chemical sensitivity)
RASA1, PDCD10, FOXC2, SYNGAP1, SOX18, KRIT1, CCM2, AGGF1 (Multiple cutaneous and mucosal venous malformations)
COMP, SLC26A2, COL9A1, COL9A3, MATN3 (Multiple epiphyseal dysplasia)
PDLIM4, NPPA, IRGC, PEG10, TNFSF11, SCLY, TRIM39 (Multiple personality disorder)
YIPF2, FGF9, NOG, GDF5, ACVR2B, ACVR2A, BMPR1B (Multiple synostoses syndrome)
CNTNAP2, FANCL, ACOX3, H3BQ06, FOXI1, ATP1A3, TXNDC9 (Mutism)
TMF1, MDFI, PLS3, GTSF1, CCL27 (Mycosis fungoides)
LETM2, MOG, IFNB1, MBP, CD40LG, AQP4 (Myelitis)
ZRSR2, TIFAB, NUP98, MECOM, CRBN, SCN4A, MLF1, RPS14 (Myelodysplastic syndrome)
IDH1, IDH2, TET2, MPL, CALR (Myelofibrosis)
FAM120A, CLEC2A, RIPK4, ALPP, MT-CO1, 28S, FARSA (Myiasis)
MTARC1, CXCL12, SLC22A3, PHACTR1, CELSR2, SMARCA4, WDR12 (Myocardial infarction)
NR4A3, BPIFB1, CCNB3, SRMS, PANK1, ZNF444 (Myoepithelial carcinoma)
PARPBP, PSTPIP1, NDUFB8, SSR1, PRSS27, SPAG1, TAC1 (Myofascial pain syndrome)
DES, SELENON, BAG3, MYOT, FLNC, CRYAB (Myopathy)
MTMR1, MBNL1, CELF1, ATXN10, HSA-MIR-34B-3P (Myotonic dystrophy type 2)

Collection: Jensen DISEASES
